# HMX2 (H6 family homeobox 2)

Organism: Homo sapiens
Source: ChEA3 tissue library, prostate
Content: genes co-expressed with the factor in samples of this tissue

Co-expressed genes (300):
PSD2, HMX3, POU2AF2, POU2F3, NOXO1, RGS21, HEPACAM2, DAZ2, PIK3R5, TUBB2B, OLIG1, CORO2B, BMX, LIN28B, SPIB, IGHV5-78, RGS13, DMRTB1, IRAG2, RP11-330H6.5, MATK, KCNB2, AVIL, GUCA1A, TRPM5,
MFNG, GNG13, ATP2A3, USP41P, RBM38, RCOR2, OLIG2, DGKI, ALKAL1, AVPR2, APOBEC1, CNR1, HLA-DPB2, H1-9P, GNAT3, COL9A3, RP11-529A4.12, TLX3, LZTS1, RSPO4, MYBPC2, SH2D6, DAZ1, IL17RB, ISM2,
DRD5, DRD5P2, KCNJ4, DRD5P1, CNPY1, DPYSL5, TSPAN12, HCK, HTR3E, PRSS29P, CH17-13I23.2, PDCL2, PLA2G4A, ALOX5, HOXC5, MYCN, FADS2B, NMU, MIR9-1HG, NKAIN1P1, BNIP5, TAMALIN, CHAT, CPB1, NRTN,
CNTN6, CENPV, ARHGAP4, NCF4, UBE2QL1, GFI1B, OGDHL, TTYH1, SMTNL2, DPYSL3, HOXC10, SCN3A, RP11-118B18.3, HOXA4, BIK, CRB3P1, CCL25, SOX2, TMPRSS5, TMEM108, ACTG1P22, RP11-546B8.6, HOXA2, CCNP, HOXC11,
INSM1, KCNIP4, PDE2A, UCP2, TUBA1A, KCNH3, CLPSL2, PLCB2, ARHGEF19, NUS1P2, C6orf15, C7orf33, TNFSF8, OPCML, USH1C, NEUROG1, OLFM3, OVOL3, ASCL2, RAB33A, RP11-345F18.1, UBTFL1, ACTL8, REC8, ESX1,
RP11-540B6.2, RP5-1187M17.10, SERPINF2, ARNT2, ALPK3, CSK, PLEKHJ1, CORO7, RP11-358N4.3, GRIK2, LIMD2, INTS6L, HSPA2, ZNF804A, DAZ4, SULT4A1, OR13A1, CRYBB1, CTD-2545M3.6, TRIM53AP, LANCL3, YWHABP1, CBFA2T3, TAGLN3, SAP25,
AC006539.2, RP11-313C15.2, GPC2, DNAI2, ST6GALNAC5, IGHVII-60-1, DLL3, RBFOX1, MSRB1P1, ABCB9, DIRAS2, CALHM1, IGKV3D-7, CORO1A, AGRP, DCLK2, HOXC4, RP11-540B6.3, CERK, SPSB4, DGKZ, HERC2P10, WSCD1, GAS7, PIMREG,
CENPUP2, LRRC56, KCNH2, LINGO1, VAV1, VMA22, RP11-448K10.1, ENO3, MT3, KCNG2, MORC1, HAUS1P3, AC018641.7, PROX1, MACROH2A2, CBLN1, SLC18A3, MRPS35P3, PLEKHG7, PCBP4, OLIG3, PROM1, VWDE, RP11-83M16.4, GOLGA7B,
TAS1R3, KLHDC7A, CNIH2, ACTG1P18, TLR9, OR7E83P, RP9P, APBA2, COXFA4L2, ALLC, RPL34P17, IMP4, ANO2, SPINDOC, CEACAM19, CYP3A7, ADAM1A, IL33, C16orf86, RP11-834C11.12, AP000349.1, AP000349.2, RP11-165D20.1, CASP6, CMAHP,
HOXA1, RP11-364B14.3, SYK, B4GALNT4, RASSF6, IGLV7-35, CPSF4L, CSF2RB, RP11-331N16.1, ME3, CARMIL3, PAFAH1B3, FAT3, HOXA3, PLD6, AKR1B1, RP4-738P11.4, TSPOAP1, CLEC17A, RGS14, PLPP2, SNAI1, IGSF9, COL2A1, STAC3,
ARMCX2, ANKRD13B, GTF3C5, ARL9, TLX1, TMSB4XP8, CXXC5, AB019438.66, BAX, PTGS1, HAP1, SYNGR3, TAS2R2, STMN1, ZNF428, SPHK2, TMEM74B, LZTS2, ZFTA, KLK12, RP5-875O13.7, GLP1R, GAB2, TGIF2, RP11-763B22.7,
HCN4, TMPRSS6, LSM7, LARGE2, HES6, ZBTB12, RP11-746P2.3, SALL2, KCNQ4, TSPAN32, RP11-326I11.1, PAK3, PRR15, SRL, CLN6, NHLH2, TCP11X2, ZBED10P, SOX8, MMP11, GNB3, RP11-616M22.9, CNP, PSMB8, EXOSC5
